DLIT_136, allen brain
Homo sapiens, Human Reference Atlas ASCT+B tables

Located in: gray matter of forebrain
Organ: allen brain
References: Siletti, Kimberly et al. 2022. "Transcriptomic diversity of cell types across the adult human brain." bioRxiv. https://doi.org/10.1101/2022.10.12.511898; https://doi.org/10.1101/2022.10.12.511898

Gene markers (2):
RP11-114G22.1, RP11-404H1.1
